microRNA set: interleukin-1-mediated signaling pathway (GO:0070498)
Species: Homo sapiens
Database: miEAA, GO Annotations mature

microRNAs (1):
- hsa-miR-146a-5p
